Gene set: Proadifen
Species: Homo sapiens
Database: Harmonizome dataset CTD Gene-Chemical Interactions
Link: http://ctdbase.org/detail.go?type=chem&acc=D011335
Set type: chemical
Association: gene-chemical associations by manual literature curation
Measurement: association by literature curation

Genes (12):
- AR (androgen receptor)
- CASP3 (caspase 3)
- CYP1A2 (cytochrome P450 family 1 subfamily A member 2)
- CYP2A6 (cytochrome P450 family 2 subfamily A member 6)
- CYP2B6 (cytochrome P450 family 2 subfamily B member 6)
- CYP2E1 (cytochrome P450 family 2 subfamily E member 1)
- CYP3A4 (cytochrome P450 family 3 subfamily A member 4)
- GOT1 (glutamic-oxaloacetic transaminase 1)
- GPT (glutamic--pyruvic transaminase)
- GSK3B (glycogen synthase kinase 3 beta)
- KLK3 (kallikrein related peptidase 3)
- NOS3 (nitric oxide synthase 3)
